RDH14 (Homo sapiens): relations recorded in curated interaction databases

RDH14 interacts with ARL8A (BioGRID) [PMID 33961781]; ASB8 (BioGRID) [PMID 33961781]; BRINP2 (IntAct/BioGRID) [PMID 28514442, 33961781]; C3AR1 (IntAct/BioGRID) [PMID 28514442, 33961781]; C3orf52 (BioGRID) [PMID 33961781]; CDC20 (BioGRID) [PMID 33961781]; CFTR (IntAct) [PMID 36012204]; CNPY3 (BioGRID) [PMID 36966971]; COQ9 (BioGRID) [PMID 27499296]; DUSP6 (BioGRID) [PMID 27432908]; EFNA2 (BioGRID) [PMID 33961781]; GLA (BioGRID) [PMID 33961781]; H2AP (BioGRID) [PMID 33961781]; HGS (BioGRID) [PMID 33961781]; INS (BioGRID) [PMID 32457219]; LMBR1L (BioGRID) [PMID 31073040]; METAP2 (BioGRID) [PMID 33961781]; MRAP2 (IntAct/BioGRID) [PMID 28514442, 33961781]; NUP35 (BioGRID) [PMID 32344865]; PACC1 (IntAct/BioGRID) [PMID 28514442, 33961781]; PBXIP1 (BioGRID) [PMID 33961781]; PCDHA8 (BioGRID) [PMID 33961781]; PRKCB (BioGRID) [PMID 33961781]; RNF170 (IntAct/BioGRID) [PMID 28514442, 33961781]; SAAL1 (BioGRID) [PMID 33961781].
RDH14 interacts with TAB1 (BioGRID) [PMID 33961781]; TACR1 (IntAct/BioGRID) [PMID 28514442, 33961781]; TGFA (BioGRID) [PMID 33961781]; TRIM67 (BioGRID) [PMID 36215168]; TSPAN3 (IntAct/BioGRID) [PMID 26186194, 28514442]; TSPAN5 (IntAct/BioGRID) [PMID 26186194, 28514442, 33961781]; ZRANB1 (BioGRID) [PMID 35944360].